Set: Top 500 down genes for SARS-CoV-2 infection in Rhesus macaques at Group 2 dose in PBMCs at 1 DPI from GSE156701
Species: Homo sapiens
Database: Enrichr library COVID-19 Related Gene Sets 2021
Study: GSE156701
Set type: gene sets from coronavirus studies: infection signatures, host interactors and screen hits
Resource: https://maayanlab.cloud/covid19/

Genes (452):
ABHD1, ABHD5, ABRACL, ADIPOR1, ADORA3, AK7, AKAP7, AKAP8L, ALAS2, ALG2, ALKBH1, ALOX15, AMD1, AMOTL2, ANAPC16, ANKH, AQP1, ARHGAP39, ARHGEF6, ASCC2, ASPRV1, ATP6V0A2, ATXN7L3B, AVPI1, B4GALT7,
BABAM1, BACE2, BAG3, BCDIN3D, BCL10, BCL2L1, BLMH, BLOC1S5, BLVRB, BNIP3L, BNIPL, BSG, BTF3L4, BTG1, CALCRL, CAMSAP2, CASP2, CCDC117, CCDC136, CCDC15, CCNI, CCNK, CCR3, CCSER1, CDC45,
CDK5RAP3, CENPW, CEP78, CETN2, CHCHD1, CHCHD2, CHCHD4, CHORDC1, CKS2, CLUH, CMAS, CNOT7, COG1, COL17A1, COX14, COX7A2, COX8A, CPEB2, CR1, CREBL2, CREG2, CSTB, CTSZ, CXCL6, CYB5A,
DACT1, DCAF12, DCLRE1B, DCUN1D1, DDIT4, DEDD2, DFFB, DNAJA1, DNAJA4, DNAJB1, DNAJC18, DNASE1L3, DPH1, DTD2, DTWD2, DUSP1, DUSP28, DUSP5, DYNLL1, DYRK1B, EEF1G, EHD3, EIF1B, EIF3D, EIF3G,
ELK4, ELMO3, ELP6, EMC6, EPB41, EPM2A, EPOR, EPX, ERH, EXTL1, EYA3, F5, FAM162A, FAM220A, FBXO7, FBXW11, FCER1A, FCF1, FECH, FGF9, FILIP1L, FKBP8, FOS, FTL, GABARAPL2,
GADD45A, GATA1, GATA2, GCHFR, GCNT3, GDE1, GFPT1, GFRA2, GKAP1, GLOD5, GLRX5, GMDS, GMPR, GPR135, GPX1, GPX4, GRINA, GTF3C5, GTPBP1, GYPC, GZMA, HADHB, HDAC11, HDAC6, HEBP2,
HIC2, HINT1, HIPK1, HPCAL4, HRK, HSPH1, HTR7, HYAL3, IARS2, ICAM4, IKZF5, IL18BP, ING5, IREB2, ISCA1, ITGB5, ITLN1, JAK3, JMJD6, JOSD2, JUN, KANK2, KBTBD6, KCNK13, KCTD11,
KCTD21, KDELR3, KLHL28, KNTC1, KRIT1, LPL, LRRC8A, LYSMD3, MAP3K6, MAPK8, MBNL3, METTL6, MGLL, MID1IP1, MIMS2, MKKS, MMRN1, MOB1B, MRAS, MRPS14, MRPS33, MRRF, MTFR1L, MTMR4, MTMR9,
MTX2, MXI1, MZT2B, NAP1L5, NCBP2, NDUFAF6, NFASC, NFE2L3, NFIA, NFIX, NFKBIA, NFKBID, NFYC, NMD3, NOG, NOP16, NPRL3, NR2C2AP, NRL, NTNG2, NUDT21, NUDT4, NUP155, OLIG2, OPHN1,
OSBP, OST4, OXSM, PAFAH1B2, PAQR9, PARD6G, PAWR, PCBD1, PCBD2, PCDHGA6, PCMTD1, PDE4B, PDE4D, PDGFB, PDLIM1, PDP2, PES1, PEX11A, PFDN5, PGA4, PHAX, PIAS4, PIGL, PIGP, PIK3R1,
PIP4K2A, PKHD1L1, PKIB, PLD1, PLK2, PLN, POC1B, POFUT1, POGK, POLE, POLR1D, POMGNT1, PPIL1, PPP1CB, PPP2R5E, PPRC1, PRDX2, PRDX6, PRPF38A, PSMD10, PSMD9, PTCD1, PTGER3, PTGS2, RAB13,
RAB39A, RAD23B, RAP1A, RBBP4, RBMX, RDH12, RECQL, REXO4, RGS1, RHAG, RHBDF1, RIMS3, RMND5A, RNASE2, RND1, RNF10, RNF135, RNF34, RP2, RPGR, RPL11, RPL12, RPL13A, RPL22, RPL27A,
RPL30, RPL38, RPL41, RPL8, RPLP0, RPLP1, RPS14, RPS15A, RPS17, RPS18, RPS20, RPS23, RPS24, RPS27, RPS27A, RPS29, RPS3, RPS3A, RPS7, RPSA, RSL24D1, RTN4R, RUSC2, RWDD1, RWDD3,
RYBP, SCCPDH, SCRN3, SCYL2, SEC31B, SELENBP1, SERF2, SESN1, SFXN1, SKIC8, SLC10A3, SLC13A4, SLC16A10, SLC25A19, SLC25A39, SLC25A42, SLC27A5, SLC2A1, SLC39A6, SLC43A1, SLC5A3, SLFN11, SNCA, SNRPG, SP6,
SPECC1, SPIN2B, SPTY2D1, SRXN1, ST13, ST7L, STRADB, TAF7, TAL1, TAMM41, TCP1, TEAD2, TESK1, TGIF1, TGIF2, THBS4, THUMPD1, TIGD3, TIMD4, TLCD1, TLR3, TM4SF5, TMEM106C, TMEM14B, TMEM183A,
TMEM184C, TMEM216, TMEM39A, TMEM40, TMEM68, TMEM81, TMOD1, TNFAIP3, TNS1, TOM1L1, TOMM5, TOMM6, TOMM7, TONSL, TP53RK, TPT1, TRA2B, TRAIP, TRAK2, TRAT1, TRERF1, TRIAP1, TRIM10, TRIM58, TRIM65,
TRMT1L, TSC22D3, TSPAN7, TSPYL1, TSTD2, TTC24, TTC9C, TUBB2B, TXNIP, TXNL1, UBALD1, UBB, UBE2E1, UBE2E3, UBL5, UBXN2A, UFC1, UQCRQ, USP10, USP38, UTP15, WDR83OS, WDR89, WNK3, WNT5A,
YIPF4, YOD1, YTHDF3, YWHAH, ZBED5, ZBTB14, ZDHHC21, ZFP37, ZFP62, ZMIZ1, ZNF121, ZNF214, ZNF284, ZNF347, ZNF517, ZNF547, ZNF623, ZNF646, ZNF654, ZNF689, ZNF79, ZNF8, ZNF92, ZRANB1, ZRSR2,
ZSCAN32, ZSCAN9
